# GO0008307 structural constituent of muscle

Organism: Homo sapiens
Source: miEAA, miRWalk GO mature

microRNAs (42):
- hsa-miR-1-3p
- hsa-miR-125a-5p
- hsa-miR-130b-5p
- hsa-miR-21-5p
- hsa-miR-29a-3p
- hsa-miR-192-5p
- hsa-miR-335-5p
- hsa-miR-1229-3p
- hsa-miR-124-3p
- hsa-let-7b-5p
- hsa-miR-331-3p
- hsa-miR-148b-3p
- hsa-miR-31-5p
- hsa-miR-615-3p
- hsa-miR-26b-5p
- hsa-miR-28-5p
- hsa-miR-155-5p
- hsa-miR-23a-3p
- hsa-miR-1910-5p
- hsa-miR-92a-3p
- hsa-miR-16-5p
- hsa-miR-99a-5p
- hsa-let-7b
- hsa-miR-34a-5p
- hsa-miR-423-5p
- hsa-miR-133a-3p
- hsa-miR-100-5p
- hsa-miR-26a-5p
- hsa-miR-193b-3p
- hsa-miR-27b-3p
- hsa-miR-7-5p
- hsa-miR-769-3p
- hsa-miR-18a-3p
- hsa-miR-125b-5p
- hsa-miR-215-5p
- hsa-miR-1226-3p
- hsa-miR-106b-5p
- hsa-miR-222-3p
- hsa-miR-138-5p
- hsa-miR-615-5p
- hsa-miR-30a-5p
- hsa-miR-940
